Disease: hypogonadotropic hypogonadism 5 with or without anosmia
Species: Mus musculus
Database: Alliance of Genome Resources disease annotations
Description: A hypogonadotropic hypogonadism that is characterized by autosomal dominant inheritance and has material basis in heterozygous mutation in the CHD7 gene on chromosome 8q12.
Identifier: DOID:0090084
Synonyms: HH5
Parent terms: is a autosomal dominant disease; is a hypogonadotropic hypogonadism
Evidence codes: IEA electronic annotation

Associated genes (1):
- Chd7 (chromodomain helicase DNA binding protein 7): implicated via orthology, IEA based on CHD7 (Hsa)
